# transmembrane transport

Organism: Saccharomyces cerevisiae S288C
Source: Gene Ontology annotations
Aspect: biological process
Evidence codes: IBA biological aspect of ancestor; IDA direct assay; IEA electronic annotation; IGI genetic interaction; IMP mutant phenotype; ISA sequence alignment; ISM sequence model; ISS sequence or structural similarity; TAS traceable author statement

The process in which a solute is transported across a lipid bilayer, from one side of a membrane to the other.

Genes annotated directly (71):
- AGP3 (amino acid permease AGP3): involved in, IDA PMID:10654085; IEA
- QDR2 (cation transporter): involved in, IMP (has input quinidine) PMID:15215105; IMP (has input bleomycin) PMID:15649438; IMP (has input cisplatin) PMID:15649438; IEA; 1 more
- BAP3 (amino acid transporter BAP3): involved in, IDA PMID:10654085; IEA
- PHO89 (Pho89p): involved in, IMP PMID:9671031
- KHA1 (Kha1p): involved in, IMP PMID:9811642; IEA; IBA
- ITR1 (myo-inositol transporter ITR1): involved in, IMP PMID:2040626; IEA
- SEO1 (putative permease SEO1): involved in, IMP PMID:8893857; IEA; ISS PMID:9348664
- PCA1 (cation-transporting P-type ATPase PCA1): involved in, IMP PMID:17107946; IBA
- CIN10 (Cin10p): involved in, IEA; ISS PMID:17587872
- YFL040W (uncharacterized protein): involved in, IEA; ISS PMID:17587872
- AVT5 (amino acid transporter): involved in, ISS PMID:11274162
- YOL163W (uncharacterized protein): involved in, ISM PMID:16118182
- YEA4 (Yea4p): involved in, IMP PMID:10788474; IEA
- FLC2 (flavin adenine dinucleotide transporter FLC2): involved in, IMP PMID:16717099; IBA
- AQY1 (Aqy1p): involved in, IGI with AQY2 PMID:11158584; IDA PMID:9765289; IEA
- YKR104W (uncharacterized protein): involved in, ISS PMID:9020838
- VMA2 (H(+)-transporting V1 sector ATPase subunit B): involved in, IMP PMID:2141385
- RIM2 (Rim2p): involved in, IDA PMID:16194150; IEA
- YOL162W (uncharacterized protein): involved in, ISM PMID:16118182
- AAC3 (ADP/ATP carrier protein AAC3): involved in, IEA; ISA PMID:2165073
- BAP2 (branched-chain amino acid permease BAP2): involved in, IDA PMID:10654085; IEA
- THI73 (Thi73p): involved in, IEA; ISS PMID:10869563
- ENA5 (putative Na(+)-exporting P-type ATPase ENA5): involved in, ISS PMID:7664728
- DTR1 (Dtr1p): involved in, IMP PMID:12455697; IEA; IBA
- HXT3 (hexose transporter HXT3): involved in, TAS PMID:10618490; IEA
- SIT1 (siderophore transporter): involved in, IMP PMID:9884238; IBA
- VCX1 (Vcx1p): involved in, IDA PMID:8628289; IMP PMID:8628289; IEA
- CAN1 (arginine permease CAN1): involved in, IDA PMID:10654085; IEA
- YPK9 (putative acid anhydride hydrolase): involved in, IBA; ISS PMID:9224683
- CCC2 (Cu(2+)-transporting P-type ATPase CCC2): involved in, IMP PMID:7708696
- MPH2 (alpha-glucoside permease): involved in, IDA PMID:12210897; IEA
- HXT7 (hexose transporter HXT7): involved in, TAS PMID:10618490; IEA
- VMA9 (H(+)-transporting V0 sector ATPase subunit e): involved in, IMP PMID:14970230
- AGP1 (amino acid transporter AGP1): involved in, IDA PMID:10654085; IEA
- VBA3 (basic amino acid transporter): involved in, IDA PMID:15572352; IMP PMID:15572352; IEA; IBA
- YDL199C (uncharacterized protein): involved in, IEA; ISS PMID:17587872
- FUR4 (uracil permease): involved in, IDA PMID:8948441; IEA
- VPS73 (putative sugar transporter): involved in, IEA; ISS PMID:17587872
- ATO3 (putative ammonium permease ATO3): involved in, IMP PMID:12429834
- ADY2 (Ady2p): involved in, IMP PMID:14968426
- HXT6 (hexose transporter HXT6): involved in, TAS PMID:10618490; IEA
- AVT6 (aspartate/glutamate transporter): involved in, IMP PMID:11274162
- PMA1 (H(+)-exporting P2-type ATPase PMA1): involved in, IDA PMID:8396147
- AQR1 (Aqr1p): involved in, IMP (has input quinidine) PMID:11922628; IMP (has input ketoconazole) PMID:11922628; IMP (has input crystal violet cation) PMID:11922628; IEA; 1 more
- ALR2 (putative Mg(2+) transporter ALR2): involved in, IMP PMID:9430719; IEA
- FUN26 (nucleoside transmembrane transporter FUN26): involved in, IDA PMID:10827169
- ENA1 (Na(+)/Li(+)-exporting P-type ATPase ENA1): involved in, IDA PMID:9315618; IMP PMID:9315618
- PET9 (ADP/ATP carrier protein PET9): involved in, IDA PMID:8476415; IEA
- CTP1 (Ctp1p): involved in, IDA PMID:7876161; IEA
- YMC2 (organic acid transporter): involved in, IGI with ODC2 PMID:16140254; IGI with ODC1 PMID:16140254
- GIT1 (Git1p): involved in, IMP PMID:9691030; IEA
- AQY2 (Aqy2p): involved in, IDA PMID:11158584; IGI with AQY1 PMID:11158584
- YCF1 (ATP-binding cassette glutathione S-conjugate transporter YCF1): involved in, IMP PMID:10790694; IEA; IBA
- SUL1 (sulfate permease): involved in, IMP PMID:7616962; IEA
- UGA4 (Uga4p): involved in, IGI with GAP1 PMID:8455553; IGI with PUT4 PMID:8455553; IEA
- VBA2 (Vba2p): involved in, IDA PMID:15572352; IMP PMID:15572352; IEA; IBA
- GGC1 (Ggc1p): involved in, IDA PMID:14998997
- TAT1 (amino acid transporter TAT1): involved in, IDA PMID:10654085; IEA
- AQY3 (Aqy3p): involved in, IMP PMID:12832087; IEA
- FLC3 (putative flavin adenine dinucleotide transporter): involved in, IBA; ISS PMID:16717099
- QDR1 (multidrug transporter): involved in, IMP (has input bleomycin) PMID:15649438; IMP (has input quinidine) PMID:15649438; IEA; IBA
- MSC2 (metal cation transporter MSC2): involved in, IMP PMID:15277543; IEA
- GNP1 (glutamine permease GNP1): involved in, IDA PMID:10654085; IEA
- QDR3 (Qdr3p): involved in, IMP (has input bleomycin) PMID:15649438; IMP (has input quinidine) PMID:15649438; IEA; IBA
- PMC1 (calcium-transporting ATPase PMC1): involved in, IMP PMID:7507493
- ENA2 (Na(+)-exporting P-type ATPase ENA2): involved in, IMP PMID:11932440
- STL1 (glucose-inactivated glycerol proton symporter STL1): involved in, IMP PMID:15703210; IEA
- ADP1 (putative ATP-dependent permease ADP1): involved in, IBA; ISS PMID:9020838
- VVS1 (Vvs1p): involved in, IEA; ISS PMID:17587872
- FUI1 (uridine permease): involved in, IMP PMID:10827169; IEA
- SGE1 (Sge1p): involved in, IMP (has input methyl methanesulfonate) PMID:9483795; IMP (has input crystal violet) PMID:9483795; IMP (has input ethidium bromide) PMID:9483795; IEA; 1 more

Genes annotated directly: involved in, IEA (152):
AAC1, AGC1, AGP2, ALP1, ALR1, AMF1, ATR1, ATR2, ATX2, AUS1, AYR1, BCS1, BIO5, BSC6, CCH1, COT1, DAL4, DAL5, DIP5, DUR3, ECM27, ECM3, ERC1, ESBP6, FCY2,
FCY21, FCY22, FEN2, FET4, FLR1, FMP42, FPS1, FSF1, GAL2, GAP1, GEF1, HEM25, HFL1, HIP1, HNM1, HUT1, HVG1, HXT1, HXT10, HXT11, HXT13, HXT14, HXT15, HXT16, HXT17,
HXT2, HXT4, HXT5, HXT8, HXT9, ITR2, JEN1, LEU5, LYP1, MAL11, MAL31, MAM3, MCH1, MCH2, MCH4, MCH5, MDL1, MDL2, MEX67, MIM1, MIR1, MME1, MMP1, MMT1, MMT2,
MNR2, MPH3, MRS4, MRX20, MRX21, MUP1, MUP3, NCR1, NHA1, NHX1, NRT1, OAC1, ODC1, ODC2, OPT1, OPT2, PDR10, PDR11, PDR12, PDR15, PDR18, PDR5, PHO84, POR1, POR2,
PRM10, PTR2, PUT4, PXA1, PXA2, RGT2, SAL1, SAM3, SFC1, SLY41, SNF3, SNQ2, SOA1, SSU1, SSY1, STE6, SUL2, TAT2, THI7, THI72, TNA1, TOM40, TPC1, TPN1, TPO5,
TRK1, TRK2, UGO1, VHC1, VHT1, VNX1, VRG4, YBR287W, YCR023C, YCT1, YCX1, YDR338C, YEA6, YHL008C, YIA6, YJL107C, YJR124C, YKE4, YLL053C, YLR152C, YMD8, YMR155W, YNL095C, ZRC1, ZRT1,
ZRT2, ZRT3

Genes annotated directly: involved in, IEA; IBA (27):
ARN2, ATM1, AZR1, BPT1, ENB1, FLX1, GEX1, GEX2, HOL1, NFT1, PHO87, PHO90, PHO91, PNS1, TPO1, TPO2, TPO3, TPO4, VBA1, VBA4, VBA5, VMR1, YBT1, YHK8, YJL163C,
YOR1, YPR003C

Genes annotated directly: involved in, IBA (7):
- YOR365C (putative flavin adenine dinucleotide transporter)
- BOR1 (Bor1p)
- ARN1 (siderophore transporter)
- VSB1 (Vsb1p)
- FLC1 (flavin adenine dinucleotide transporter)
- SPF1 (ion-transporting P-type ATPase SPF1)
- YOL075C (uncharacterized protein)

Complexes and other annotated entities (1):
- MIM mitochondrial import complex: involved in, IEA

Further genes annotated to more specific terms (217):
ACL4, AFG3, AI2, AI3, AI4, AI5_ALPHA, ARR3, ATG22, ATO2, ATP1, ATP18, ATP2, ATP20, ATP3, ATP4, ATP6, ATP7, ATP8, AVT1, AVT2, AVT3, AVT4, AVT7, BXI1, CAJ1,
CAT2, CCC1, COB, COR1, COX1, COX12, COX13, COX2, COX3, COX4, COX5A, COX5B, COX6, COX7, COX8, COX9, CRC1, CSC1, CSG2, CTR1, CTR2, CTR3, CYT1, DIC1, DJP1,
ERS1, FAA2, FET3, FET5, FEX1, FEX2, FRT1, FRT2, FTH1, FTR1, GDT1, GET1, GET2, GLK1, GMC1, GPD1, GUP1, GUP2, HSP104, HXK1, HXK2, ICE2, ILT1, KAR2, KCH1,
LHS1, LYS1, MCX1, MDH2, MDJ2, MDM38, MEP1, MEP2, MEP3, MFM1, MGE1, MGR2, MID1, MPC1, MPC2, MPC3, MRS2, MRS3, MRX19, MTH1, MTM1, OLI1, ORT1, PAM16, PAM17,
PAM18, PET8, PEX1, PEX10, PEX12, PEX13, PEX14, PEX15, PEX17, PEX18, PEX2, PEX21, PEX22, PEX25, PEX39, PEX4, PEX5, PEX6, PEX7, PEX8, PEX9, PFK1, PFK2, PHM7, PIC2,
PMA2, PMR1, PRM6, PUG1, QCR10, QCR2, QCR6, QCR7, QCR8, QCR9, RIP1, RSN1, RTC2, SAM35, SAM37, SAM50, SBH1, SBH2, SEC61, SEC62, SEC63, SEC66, SEC72, SIA1, SIL1,
SMF1, SMF2, SMF3, SPO75, SRP14, SRP54, SSA1, SSA2, SSA3, SSA4, SSC1, SSH1, SSS1, STE24, STV1, SYG1, TIM11, TIM12, TIM17, TIM18, TIM21, TIM22, TIM23, TIM44, TIM50,
TIM54, TIS11, TOK1, TOM20, TOM22, TOM5, TOM6, TOM7, TOM70, TOM71, VMA1, VMA10, VMA11, VMA13, VMA16, VMA3, VMA4, VMA5, VMA6, VMA7, VMA8, VOA1, VPH1, WSC4, XDJ1,
YAT1, YAT2, YBR219C, YBR220C, YGL114W, YHC3, YHM2, YJL193W, YLH47, YMC1, YME1, YPQ1, YPQ2, YPR170W-B, YVC1, ZIM17, ZRG17

Identifier: GO:0055085
Synonyms: membrane transport
Parent terms: is a transport; is a cellular process
Child terms with annotated genes: sulfite transmembrane transport (2); glycerophosphodiester transmembrane transport (1); amino acid transmembrane transport (52); antimonite transmembrane transport (1); nitrate transmembrane transport (1); nucleotide-sugar transmembrane transport (5); polyol transmembrane transport (14); glycerol-3-phosphate transmembrane transport (2); carbohydrate transmembrane transport (35); monoatomic ion transmembrane transport (171); vacuolar transmembrane transport (12); phosphate ion transmembrane transport (5); borate transmembrane transport (3); vitamin transmembrane transport (4); oligopeptide transmembrane transport (11); RNA import into mitochondrion (1); azole transmembrane transport (11); xenobiotic export from cell (9); cytosol to endoplasmic reticulum transport (1); protein transmembrane transport (84); urea transmembrane transport (1); ammonium transmembrane transport (7); purine-containing compound transmembrane transport (15); pyrimidine-containing compound transmembrane transport (6); plasma membrane selenite transport (3); import across plasma membrane (29); export across plasma membrane (18); cytosol to Golgi apparatus transport (1); nucleoside transmembrane transport (2); nucleotide transmembrane transport (15); arsenate ion transmembrane transport (2); S-adenosyl-L-methionine transmembrane transport (2); polyamine transmembrane transport (11); sulfate transmembrane transport (6); carnitine transmembrane transport (2); O-acyl-L-carnitine transmembrane transport (1); carboxylic acid transmembrane transport (55); mitochondrial transmembrane transport (44)
